Organism: Homo sapiens
Source: Harmonizome dataset GeneRIF Biological Term Annotations
Set type: biological term
Association: gene-biological term associations from literature-supported statements describing functions of genes
Measurement: association by literature curation

Genes (64):
PPARGC1B VCAM1 SLC5A3 MIR375 IL18 B2M PML BECN1 GSR PTH CAVIN3 MCTS1 LDHAP1 TNF SLC5A8 HIF1A ALB MAPT TEK IDH2 ADA ESRRG IL10 RETN DARS2
PDCD1 APP AGRP PRNP IL6 SLC2A1 PKM TGFB1 BSG KDR PRL MMP7 SLC16A1 CRP CD209 S100B NFKB1 TLR4 CLDN1 SLC16A7 HCAR1 PDK1 SLC5A12 ICAM3 PPARG
EARS2 FOXM1 CEBPA ESRRA AXL MYH2 NAMPT JUN PHKA1 LDHA LY96 MIR378A SLC16A4 LDHB

Gene set: lactate
